Organism: Xenopus tropicalis
Source: Gene Ontology annotations
Aspect: biological process
Evidence codes: IEA electronic annotation; ISS sequence or structural similarity

Genes annotated directly (3):
- dalrd3 (DALR anticodon binding domain containing 3): acts upstream of or within, IEA
- rars1: acts upstream of or within, IEA; ISS
- rars2: acts upstream of or within, IEA

GO term: arginyl-tRNA aminoacylation
The process of coupling arginine to arginyl-tRNA, catalyzed by arginyl-tRNA synthetase. The arginyl-tRNA synthetase is a class-I synthetase. The activated amino acid is transferred to the 2'-OH group of an alanine accetping tRNA. The 2'-O-aminoacyl-tRNA will ultimately migrate to the 3' position via transesterification.
Identifier: GO:0006420
Parent terms: is a tRNA aminoacylation for protein translation
